Organism: Homo sapiens
Source: Harmonizome dataset COMPARTMENTS Curated Protein Localization Evidence Scores
Set type: cellular component
Association: protein-cellular component associations by integrating evidence from manual literature curation
Measurement: association by literature curation

Genes (7):
DAB2IP, NFIB, SLC17A7, BIN1, LRRC4B, DLG4, SYDE1

Gene set: cerebellar mossy fiber
An axon arising from cerebellar projecting cells in the cochlea, vestibular nuclei, spinal cord, reticular formation, cerebellar nuclei and basilar pontine nuclei. Mossy fibers enter through all three cerebellar peduncles and send collaterals to the deep cerebellar nuclei, then branch in the white matter and terminate in the granule cell layer. Through this branching, a given mossy fiber can innervate several folia. Mossy fibers synapse on granule cells. The synaptic contacts are made at enlargements along the length of the mossy fiber called mossy fiber rosettes. The enlargements of the rosettes give the axons as mossy appearance in Golgi stained preparations. (Gene Ontology, GO_0044300)
